PIP(18:1(11Z)/18:1(11Z))
Homo sapiens, Harmonizome dataset HMDB Metabolites of Enzymes

Link: http://www.hmdb.ca/metabolites/HMDB09961
Set type: metabolite
Association: protein-metabolite associations by manual literature curation
Measurement: association by literature curation

Genes (80):
ACAP1, ASAP1, ATP10A, ATP10B, ATP10D, ATP11A, ATP11B, ATP11C, ATP8A1, ATP8A2, ATP8B1, ATP8B2, ATP8B3, ATP8B4, ATP9A, CAVIN2, INPP5D, INPPL1, PIGA, PIGB, PIGC, PIGF, PIGG, PIGH, PIGL,
PIGM, PIGN, PIGO, PIGQ, PIGS, PIGT, PIGU, PIGV, PIGW, PIGX, PIGY, PIGZ, PIK3C3, PIK3CA, PIK3CB, PIK3CD, PIK3CG, PIP4P1, PIP4P2, PISD, PITPNA, PITPNB, PITPNC1, PITPNM1, PITPNM2,
PITPNM3, PLA1A, PLCB1, PLCB2, PLCB3, PLCB4, PLCD1, PLCD3, PLCD4, PLCE1, PLCG1, PLCG2, PLCH1, PLCH2, PLCXD1, PLCXD2, PLCXD3, PLCZ1, PLEKHA8, PLSCR1, PLSCR2, PLSCR3, PLSCR4, PLSCR5, PLTP,
PREX1, PTDSS1, PTDSS2, PTEN, TPTE2
